# Noonan syndrome

Organism: Rattus norvegicus
Source: Alliance of Genome Resources disease annotations
Evidence codes: IEA electronic annotation

A RASopathy that is characterized by mildly unusual facial features, short stature, heart defects, bleeding problems, skeletal malformations, and many other signs and symptoms.

Associated genes (19):
- Rasa2 (RAS p21 protein activator 2): implicated via orthology, IEA based on RASA2 (Hsa)
- Ptpn11 (protein tyrosine phosphatase, non-receptor type 11): implicated via orthology, IEA based on PTPN11 (Hsa), csw (Dme)
- Plat (plasminogen activator, tissue type): marker via orthology, IEA based on PLAT (Hsa)
- Plg (plasminogen): marker via orthology, IEA based on PLG (Hsa)
- Spred2 (sprouty-related, EVH1 domain containing 2): implicated via orthology, IEA based on SPRED2 (Hsa)
- Cbl (Cbl proto-oncogene): implicated via orthology, IEA based on cbl (Dre)
- Serpine1 (serpin family E member 1): marker via orthology, IEA based on SERPINE1 (Hsa)
- Apaf1 (apoptotic peptidase activating factor 1): implicated via orthology, IEA based on Apaf1 (Mmu)
- Igf1 (insulin-like growth factor 1): marker via orthology, IEA based on IGF1 (Hsa)
- F11 (coagulation factor XI): marker via orthology, IEA based on F11 (Hsa)
- Braf (B-Raf proto-oncogene, serine/threonine kinase): implicated via orthology, IEA based on BRAF (Hsa)
- Raf1 (Raf-1 proto-oncogene, serine/threonine kinase): implicated via orthology, IEA based on RAF1 (Hsa)
- Sos1 (SOS Ras/Rac guanine nucleotide exchange factor 1): implicated via orthology, IEA based on SOS1 (Hsa)
- Igfals (insulin-like growth factor binding protein, acid labile subunit): marker via orthology, IEA based on IGFALS (Hsa)
- Kras (KRAS proto-oncogene, GTPase): implicated via orthology, IEA based on KRAS (Hsa)
- Kat6b (lysine acetyltransferase 6B): implicated via orthology, IEA based on Kat6b (Mmu)
- Ptpn6 (protein tyrosine phosphatase, non-receptor type 6): implicated via orthology, IEA based on csw (Dme)
- Rit1 (Ras-like without CAAX 1): implicated via orthology, IEA based on RIT1 (Hsa)
- Lztr1 (leucine zipper like post translational regulator 1): implicated via orthology, IEA based on LZTR1 (Hsa), lztr1 (Dre)

Further genes annotated to more specific terms (10):
- Ppp1cb (protein phosphatase 1 catalytic subunit beta)
- Hras (HRas proto-oncogene, GTPase)
- Mapk1 (mitogen activated protein kinase 1)
- Nf1 (neurofibromin 1)
- Nras (NRAS proto-oncogene, GTPase)
- Rras2 (RAS related 2)
- Sos2 (SOS Ras/Rho guanine nucleotide exchange factor 2)
- Shoc2 (SHOC2 leucine-rich repeat scaffold protein)
- Hrasl1 (HRas proto-oncogene, GTPase like 1)
- Mras (muscle RAS oncogene homolog)

Identifier: DOID:3490
Synonyms: familial Turner syndrome; female pseudo Turner syndrome; male Turner's syndrome; Male Turner Syndrome; Noonan's syndrome; Noonan Ehmke Syndrome
Parent terms: is a monogenic disease; is a RASopathy; is a congenital heart disease; is a connective tissue disease; is a Craniofacial Abnormalities
Child terms with annotated genes: Noonan syndrome 1 (2); Noonan syndrome 2 (1); Noonan syndrome 3 (4); Noonan syndrome 4 (1); Noonan syndrome 5 (1); Noonan syndrome 6 (1); Noonan syndrome 7 (1); Noonan syndrome 8 (1); Noonan syndrome 9 (1); Noonan syndrome 10 (1); neurofibromatosis-Noonan syndrome (1); Noonan syndrome 13 (1); Noonan syndrome 11 (1); Noonan syndrome 12 (1); Noonan Like Syndrome (2)
